GO term: proteasome core complex assembly
Species: Mus musculus
Database: Gene Ontology annotations
Description: The aggregation, arrangement and bonding together of a mature, active 20S proteasome core particle complex that does not contain any regulatory particles.
Identifier: GO:0080129
Synonyms: 20S proteasome assembly
Parent terms: is a proteasome assembly
Aspect: biological process
Evidence codes: IBA biological aspect of ancestor; IEA electronic annotation; IMP mutant phenotype; ISO sequence orthology

Genes annotated directly (2):
- Psmg2 (proteasome (prosome, macropain) assembly chaperone 2): involved in, IEA; ISO
- Psmg1 (proteasome (prosome, macropain) assembly chaperone 1): acts upstream of or within, IMP (occurs in liver) PMID:20498273; IMP (occurs in brain) PMID:20498273 | involved in, IBA; IEA; ISO
